Organism: Caenorhabditis elegans
Source: WormBase anatomy annotations

Genes expressed here (14):
- src-2 (Tyrosine protein-kinase src-2): partial, WBPaper00005681
- cuti-1 (Protein cuti-1): WBPaper00033062
- dhrr-1 (G_PROTEIN_RECEP_F2_4 domain-containing protein): uncertain, WBPaper00002318
- magi-1 (Guanylate kinase;Membrane-associated guanylate kinase, WW and PDZ domain-containing protein 2;PDZ domain-containing protein): WBPaper00032939
- csk-1 (Serine-threonine/tyrosine-protein kinase catalytic domain-containing protein;Tyrosine-protein kinase csk-1): partial, WBPaper00005681
- F55H12.4 (DB domain-containing protein): WBPaper00034649
- glp-1 (glp-1/Notch intracellular domain): WBPaper00038400
- uev-1 (Ubiquitin-conjugating enzyme E2 ): WBPaper00037956
- mom-5 (Protein mom-5): partial, WBPaper00028754
- src-1 (Tyrosine protein-kinase src-1): partial, WBPaper00005681
- manf-1 (Mesencephalic astrocyte-derived neurotrophic factor homolog): WBPaper00055101
- pezo-1 (Piezo-type mechanosensitive ion channel component 1): WBPaper00062438
- amx-2 (monoamine oxidase): WBPaper00050796
- pac-1 (GTPase-activating protein pac-1;PH domain-containing protein;Rho-GAP domain-containing protein): partial, WBPaper00005281

Structure: anus
openning of the rectum
Identifier: WBbt:0005364
Parent terms: is a extracellular component; part of alimentary system
